# tetrahydrobiopterin biosynthetic process

Organism: Candida dubliniensis CD36
Source: Gene Ontology annotations
Aspect: biological process
Evidence codes: IEA electronic annotation

The chemical reactions and pathways resulting in the formation of tetrahydrobiopterin, the reduced form of biopterin (2-amino-4-hydroxy-6-(1,2-dihydroxypropyl)-pteridine). It functions as a hydroxylation coenzyme, e.g. in the conversion of phenylalanine to tyrosine.

Genes annotated directly (1):
- PHHB (4a-hydroxytetrahydrobiopterin dehydratase): acts upstream of or within, IEA

Identifier: GO:0006729
Synonyms: 5,6,7,8-tetrahydrobiopterin biosynthetic process; tetrahydrobiopterin anabolism; tetrahydrobiopterin biosynthesis; tetrahydrobiopterin formation; tetrahydrobiopterin synthesis
Parent terms: is a diol biosynthetic process; is a pteridine-containing compound biosynthetic process; is a tetrahydrobiopterin metabolic process
